GO term: oxidized purine nucleobase lesion DNA N-glycosylase activity
Species: Sus scrofa
Database: Gene Ontology annotations
Description: Catalysis of the removal of oxidized purine bases by cleaving the N-C1' glycosidic bond between the oxidized purine and the deoxyribose sugar. The reaction involves the formation of a covalent enzyme-substrate intermediate. Release of the enzyme and free base by a beta-elimination or a beta, gamma-elimination mechanism results in the cleavage of the DNA backbone 3' of the apurinic (AP) site.
Identifier: GO:0008534
Synonyms: oxidized purine base lesion DNA N-glycosylase activity
Parent terms: is a oxidized base lesion DNA N-glycosylase activity
Child terms with annotated genes: 8-oxo-7,8-dihydroguanine DNA N-glycosylase activity (1)
Aspect: molecular function
Evidence codes: IEA electronic annotation

Genes annotated directly (1):
- OGG1 (8-oxoguanine DNA glycosylase): enables, IEA

Further genes annotated to more specific terms (1):
- MUTYH (mutY DNA glycosylase)
